Structure: QR
Species: Caenorhabditis elegans
Database: WormBase anatomy annotations
Description: Postembryonic neuroblast, migrates anteriorly.
Identifier: WBbt:0004054
Parent terms: is a Q cell

Genes expressed here (32):
- cor-1 (Coronin-like protein cor-1): WBPaper00042520
- pig-1 (Maternal embryonic leucine zipper kinase): WBPaper00027680
- ani-1 (Anillin-like protein 1): WBPaper00046615
- lin-32 (Protein lin-32): WBPaper00044937
- vang-1 (Vang-like protein): WBPaper00055913
- mab-5 (Homeobox protein mab-5): WBPaper00040419; WBPaper00055913
- dpy-19 (C-mannosyltransferase dpy-19): WBPaper00004437; WBPaper00057287
- cdh-3 (Cadherin-3): WBPaper00057287
- lin-39 (Homeobox protein lin-39): WBPaper00032330
- mig-15 (Serine/threonine-protein kinase mig-15): WBPaper00032247
- unc-73 (CRAL-TRIO domain-containing protein;DH domain-containing protein;Rho guanine nucleotide exchange factor 26;Triple functional domain protein): WBPaper00003027
- pry-1 (Axin-like protein pry-1): WBPaper00005278
- apr-1 (Adenomatous polyposis coli protein;Adenomatous polyposis coli protein-related protein 1): WBPaper00053617
- pop-1 (Protein pop-1): WBPaper00002998
- cam-1 (Tyrosine-protein kinase receptor cam-1): WBPaper00003653; WBPaper00046000; WBPaper00053617
- ceh-20 (Homeobox protein ceh-20): WBPaper00025016
- mig-5 (Segment polarity protein dishevelled homolog mig-5): WBPaper00053617; WBPaper00055913
- cki-1 (Cyclin-dependent kinase inhibitor 1): WBPaper00003201
- mom-5 (Protein mom-5): WBPaper00046000; WBPaper00053617
- ect-2 (Protein ECT2): WBPaper00026774
- toe-2 (Target of ERK kinase mpk-1): WBPaper00045422
- lin-26 (Transcription factor lin-26): WBPaper00002551
- cdh-4 (Cadherin-4): WBPaper00057287
- dsh-2 (DiSHevelled related): WBPaper00053617
- lin-14 (Protein lin-14): WBPaper00001137; WBPaper00001468
- mig-21 (Abnormal cell migration protein 21): WBPaper00040419
- hlh-2 (Helix-loop-helix protein hlh-2): WBPaper00002826
- prkl-1 (LIM zinc-binding domain-containing protein): WBPaper00055913
- unc-40 (Netrin receptor unc-40): WBPaper00002571; WBPaper00057287
- mig-2 (Ras-related C3 botulinum toxin substrate 1;Signal recognition particle protein): WBPaper00002878
- ceh-13 (Homeobox protein ceh-13): WBPaper00032330
- egl-46 (Transcription factor egl-46): WBPaper00004624
